6-phosphofructo-2-kinase activity
Aspergillus nidulans FGSC A4, Gene Ontology annotations

Catalysis of the reaction: beta-D-fructose 6-phosphate + ATP = beta-D-fructose 2,6-bisphosphate + ADP + 2 H+.

Identifier: GO:0003873
Parent terms: is a phosphofructokinase activity
Aspect: molecular function
Evidence codes: IBA biological aspect of ancestor; IEA electronic annotation

Genes annotated directly (3):
- ANIA_10824 (bifunctional fructose-2,6-bisphosphate 2-phosphatase/6-phosphofructo-2-kinase): enables, IBA; IEA
- ANIA_05144 (protein pfkZ): enables, IBA; IEA
- ANIA_10844 (bifunctional nucleoside/nucleotide kinase/histidine phosphatase family protein): enables, IBA; IEA
